Gene set: HNF1
Species: Homo sapiens
Database: Harmonizome dataset MotifMap Predicted Transcription Factor Targets
Description: HNF1 homeobox A. The protein encoded by this gene is a transcription factor required for the expression of several liver-specific genes. The encoded protein functions as a homodimer and binds to the inverted palindrome 5'-GTTAATNATTAAC-3'. Defects in this gene are a cause of maturity onset diabetes of the young type 3 (MODY3) and also can result in the appearance of hepatic adenomas. Alternative splicing results in multiple transcript variants encoding different isoforms. [provided by RefSeq, Apr 2015] (NCBI Entrez Gene Database, 6927)
Set type: transcription factor
Association: target gene-transcription factor associations predicted using known transcription factor binding site motifs
Measurement: association by computational motif search

Genes (53):
- ZBTB38 (zinc finger and BTB domain containing 38)
- GPR39 (G protein-coupled receptor 39)
- MAML2 (mastermind like transcriptional coactivator 2)
- LGR5 (leucine rich repeat containing G protein-coupled receptor 5)
- NFIX (nuclear factor I X)
- SEMA4G (semaphorin 4G)
- CDHR2 (cadherin related family member 2)
- LLGL2 (LLGL scribble cell polarity complex component 2)
- CDC42SE2 (CDC42 small effector 2)
- STXBP6 (syntaxin binding protein 6)
- HNF1A (HNF1 homeobox A)
- ATP11B (ATPase phospholipid transporting 11B (putative))
- SLC38A4 (solute carrier family 38 member 4)
- EGR1 (early growth response 1)
- HOXA11 (homeobox A11)
- SH3RF1 (SH3 domain containing ring finger 1)
- SLC16A10 (solute carrier family 16 member 10)
- CDA (cytidine deaminase)
- VSIG1 (V-set and immunoglobulin domain containing 1)
- ATG2A (autophagy related 2A)
- SGK2 (serum/glucocorticoid regulated kinase 2)
- ZIC2 (Zic family zinc finger 2)
- IRF2BP1 (interferon regulatory factor 2 binding protein 1)
- TLE4 (TLE family member 4, transcriptional corepressor)
- RNF186 (ring finger protein 186)
- MIR629 (microRNA 629)
- ANGPTL3 (angiopoietin like 3)
- KIF16B (kinesin family member 16B)
- AMOTL2 (angiomotin like 2)
- SLC4A2 (solute carrier family 4 member 2)
- USP53 (ubiquitin specific peptidase 53)
- AHNAK (AHNAK nucleoprotein)
- ALS2 (alsin Rho guanine nucleotide exchange factor ALS2)
- HGFAC (HGF activator)
- AP1G1 (adaptor related protein complex 1 subunit gamma 1)
- MIA2 (MIA SH3 domain ER export factor 2)
- HNF4G (hepatocyte nuclear factor 4 gamma)
- LIPC (lipase C, hepatic type)
- NRK (Nik related kinase)
- CYP2E1 (cytochrome P450 family 2 subfamily E member 1)
- GLTPD2 (glycolipid transfer protein domain containing 2)
- CLCN5 (Cl-/H+ antiporter 5)
- MSH5-SAPCD1 (MSH5-SAPCD1 readthrough (NMD candidate))
- NR0B2 (nuclear receptor subfamily 0 group B member 2)
- FAM162A (family with sequence similarity 162 member A)
- RNASE4 (ribonuclease A family member 4)
- VWA5B2 (von Willebrand factor A domain containing 5B2)
- AFM (afamin)
- SFTA2 (surfactant associated 2)
- SLC13A3 (solute carrier family 13 member 3)
- G6PC1 (glucose-6-phosphatase catalytic subunit 1)
- ANG (angiogenin)
- GJB1 (gap junction protein beta 1)
